Organism: Homo sapiens
Source: miEAA, NPInter mature

microRNAs (60):
hsa-miR-106a-3p, hsa-miR-1197, hsa-miR-1207-3p, hsa-miR-124-3p, hsa-miR-1255a, hsa-miR-1255b-5p, hsa-miR-1270, hsa-miR-1291, hsa-miR-1306-3p, hsa-miR-130b-3p, hsa-miR-1321, hsa-miR-142-3p, hsa-miR-146a-3p, hsa-miR-147a, hsa-miR-185-3p, hsa-miR-20b-3p, hsa-miR-214-3p, hsa-miR-214-5p, hsa-miR-22-3p, hsa-miR-28-3p, hsa-miR-298, hsa-miR-31-3p, hsa-miR-3125, hsa-miR-3132, hsa-miR-3139,
hsa-miR-3150a-3p, hsa-miR-3151-5p, hsa-miR-3154, hsa-miR-3166, hsa-miR-3175, hsa-miR-3177-3p, hsa-miR-335-3p, hsa-miR-342-3p, hsa-miR-365a-3p, hsa-miR-425-3p, hsa-miR-4266, hsa-miR-4300, hsa-miR-4306, hsa-miR-4311, hsa-miR-4644, hsa-miR-506-3p, hsa-miR-519a-3p, hsa-miR-519b-3p, hsa-miR-519c-3p, hsa-miR-548s, hsa-miR-570-3p, hsa-miR-575, hsa-miR-591, hsa-miR-593-3p, hsa-miR-620,
hsa-miR-624-3p, hsa-miR-670-5p, hsa-miR-671-3p, hsa-miR-708-3p, hsa-miR-761, hsa-miR-891b, hsa-miR-9-3p, hsa-miR-920, hsa-miR-92a-1-5p, hsa-miR-93-3p

microRNA set: TMEM109
